Organism: Macaca mulatta
Source: Gene Ontology annotations
Aspect: biological process
Evidence codes: IEA electronic annotation

Genes annotated directly (1):
- IGF1 (insulin like growth factor 1): involved in, IEA

GO term: negative regulation of oocyte development
Any process that decreases the rate or extent of the process whose specific outcome is the progression of an oocyte over time, from initial commitment of the cell to its specific fate, to the fully functional differentiated cell.
Identifier: GO:0060283
Parent terms: is a negative regulation of cell development; is a regulation of oocyte development; is a negative regulation of reproductive process
Regulates: negatively regulates oocyte development
